GO term: melanocyte differentiation
Species: Mus musculus
Database: Gene Ontology annotations
Description: The process in which a relatively unspecialized cell acquires specialized features of a melanocyte.
Identifier: GO:0030318
Synonyms: melanocyte cell differentiation; melanophore differentiation
Parent terms: is a pigment cell differentiation
Aspect: biological process
Evidence codes: IBA biological aspect of ancestor; IDA direct assay; IEA electronic annotation; IEP expression pattern; IGI genetic interaction; IMP mutant phenotype; ISO sequence orthology; ISS sequence or structural similarity

Genes annotated directly (21):
- Bcl2 (B cell leukemia/lymphoma 2): acts upstream of or within, IMP (occurs in coat hair follicle; results in acquisition of features of melanocyte) PMID:11709185; IGI with Mitf (results in acquisition of features of melanocyte) PMID:12086670; IMP (results in acquisition of features of melanocyte) PMID:12086670; IMP (occurs in hair follicle; results in acquisition of features of melanocyte) PMID:8758925
- Bloc1s6 (biogenesis of lysosomal organelles complex-1, subunit 6, pallidin): acts upstream of or within, IMP PMID:2379821
- Cited1 (Cbp/p300-interacting transactivator with Glu/Asp-rich carboxy-terminal domain 1): involved in, IEP PMID:8901575; IBA; IEA
- Edn3 (endothelin 3): acts upstream of or within, IDA PMID:9012511
- Ednrb (endothelin receptor type B): acts upstream of or within, IMP PMID:2379821; IDA PMID:9012511 | involved in, ISO; IEA
- Enpp1 (ectonucleotide pyrophosphatase/phosphodiesterase 1): involved in, ISO
- Gli3 (GLI-Kruppel family member GLI3): acts upstream of or within, IMP PMID:18397875
- Hps1 (HPS1, biogenesis of lysosomal organelles complex 3 subunit 1): acts upstream of or within, IMP PMID:11836498
- Hps4 (HPS4, biogenesis of lysosomal organelles complex 3 subunit 2): acts upstream of or within, IMP PMID:11836498
- Kit (Kit proto-oncogene receptor tyrosine kinase): involved in, IMP PMID:15768389
- Lrmda (leucine rich melanocyte differentiation associated): involved in, ISS; IBA; ISO
- Mef2c (myocyte enhancer factor 2C): involved in, IMP PMID:21610032
- Mitf (melanogenesis associated transcription factor): acts upstream of or within, IGI with Bcl2 (results in acquisition of features of melanocyte) PMID:12086670; IMP (results in acquisition of features of melanocyte) PMID:12086670; IMP PMID:2379821 | involved in, IBA
- Mlph (melanophilin): acts upstream of or within, IMP PMID:11504925; IMP PMID:2379821
- Mreg (melanoregulin): acts upstream of or within, IMP PMID:2379821; IMP PMID:7828830 | involved in, IBA
- Myo5a (myosin VA): acts upstream of or within, IMP PMID:1996138; IMP PMID:2379821; IMP PMID:7828830
- Oca2 (oculocutaneous albinism II): acts upstream of or within, IMP PMID:2379821 | involved in, IBA
- Or51e2 (olfactory receptor family 51 subfamily E member 2): involved in, ISS; IEA; ISO
- Rab27a (RAB27A, member RAS oncogene family): acts upstream of or within, IMP PMID:2379821
- Sox10 (SRY (sex determining region Y)-box 10): acts upstream of or within, IMP (occurs in skin; results in acquisition of features of melanocyte) PMID:16790476; IMP (occurs in hair follicle; results in acquisition of features of melanocyte) PMID:16790476
- Tyrp1 (tyrosinase-related protein 1): acts upstream of or within, IMP PMID:2379821 | involved in, IBA
